Organism: Rattus norvegicus
Source: Alliance of Genome Resources disease annotations
Evidence codes: IEA electronic annotation

Associated genes (1):
- Yars1 (tyrosyl-tRNA synthetase 1): implicated via orthology, IEA based on TYS1 (Sce)

Disease: multisystem proteinopathy
A motor neuron disease that has material basis in some inheritance and affects muscle, bone, and the nervous system.
Identifier: DOID:070355
Parent terms: is a motor neuron disease
